Organism: Homo sapiens
Source: Enrichr library ProteomicsDB 2020
Set type: proteins with high abundance in a cell line or tissue by mass spectrometry
Resource: https://www.proteomicsdb.org/

Genes (46):
- BCOR (BCL6 corepressor)
- ARHGAP39 (Rho GTPase activating protein 39)
- TNRC6C (trinucleotide repeat containing adaptor 6C)
- LMTK2 (lemur tail kinase 2)
- FCER1G (Fc epsilon receptor Ig)
- AHDC1 (AT-hook DNA binding motif containing 1)
- ADAT1 (adenosine deaminase tRNA specific 1)
- PRUNE2 (prune homolog 2 with BCH domain)
- USP40 (ubiquitin specific peptidase 40)
- PPL (periplakin)
- TNRC18 (trinucleotide repeat containing 18)
- PLXNA2 (plexin A2)
- MANSC1 (MANSC domain containing 1)
- ITGB8 (integrin subunit beta 8)
- EPC1 (enhancer of polycomb 1)
- EVI5 (ecotropic viral integration site 5)
- SENP6 (SUMO specific peptidase 6)
- STARD13 (StAR related lipid transfer domain containing 13)
- CASZ1 (castor zinc finger 1)
- REST (RE1 silencing transcription factor)
- CBFA2T2 (CBFA2/RUNX1 partner transcriptional co-repressor 2)
- SREBF2 (sterol regulatory element binding transcription factor 2)
- LARP6 (La ribonucleoprotein 6, translational regulator)
- PHF21A (PHD finger protein 21A)
- SNX14 (sorting nexin 14)
- RGL2 (ral guanine nucleotide dissociation stimulator like 2)
- PHF12 (PHD finger protein 12)
- SETDB1 (SET domain bifurcated histone lysine methyltransferase 1)
- POLI (DNA polymerase iota)
- ZBTB2 (zinc finger and BTB domain containing 2)
- TRERF1 (transcriptional regulating factor 1)
- FBXO11 (F-box protein 11)
- TTC21B (tetratricopeptide repeat domain 21B)
- CSPP1 (centrosome and spindle pole associated protein 1)
- COG4 (component of oligomeric golgi complex 4)
- TBX3 (T-box transcription factor 3)
- BARD1 (BRCA1 associated RING domain 1)
- LYST (lysosomal trafficking regulator)
- GTF2IRD1 (GTF2I repeat domain containing 1)
- TPCN1 (two pore segment channel 1)
- SIK2 (salt inducible kinase 2)
- NDEL1 (nudE neurodevelopment protein 1 like 1)
- LATS1 (large tumor suppressor kinase 1)
- FAAP100 (FA core complex associated protein 100)
- TNIK (TRAF2 and NCK interacting kinase)
- KDM6A (lysine demethylase 6A)

Gene set: Hematopoietic PBMC BTO:0001008 81213151614 replicate02-1
